# eye

Organism: Homo sapiens
Source: TISSUES (Jensen lab), knowledge channel; confidence from 1 to 5
Aspect: BrendaTissueOBO

An organ of sight; especially: a nearly spherical hollow organ that is lined with a sensitive retina, is lodged in a bony orbit in the skull, is the vertebrate organ of sight, and is normally paired.

Genes annotated directly: confidence 4, UniProtKB-RC (1229):
A8K613_HUMAN, ABAT, ABCA12, ABCA4, ABCB10, ABCC5, ABCG1, ABLIM1, ACADS, ACER3, ACOX1, ACSL4, ACTB, ACTG1, ACVR1B, ADCY6, ADD2, ADGRA3, ADGRG4, ADSL, ADSS2, AEBP2, AFG1L, AFG3L2, AGMO,
AGO2, AGRN, AGTRAP, AHCYL1, AHNAK2, AIPL1, AK1, AKNA, AKR1B1, AKR1B15, ALDH1A1, ALDH1B1, ALDH4A1, ALDOA, ALDOC, ALG12, AMER2, ANGPTL7, ANK2, ANKRD10, ANKRD13C, ANKRD33, ANKZF1, ANO2, ANTKMT,
ANXA4, AOC2, AP3M1, APIP, APOD, APOE, APOLD1, APP, AQP1, ARF1, ARFGAP2, ARHGAP11A, ARHGAP17, ARHGAP32, ARHGDIG, ARHGEF10L, ARL1, ARL4D, ARL6IP4, ARMC10, ARMCX3, ARMS2, ARR3, ASMT, ASPSCR1,
ASRGL1, ASTN2, ATAD2, ATG16L2, ATG3, ATL1, ATOH7, ATOH8, ATP1A1, ATP1B1, ATP1B2, ATP2A2, ATP5F1A, ATP5PF, ATP6V1B2, ATP6V1C2, ATP6V1H, ATP8B3, AUNIP, AUP1, B2M, B3GAT3, B4GALT3, BAIAP2L2, BCAR1,
BCKDHB, BCL10, BCL2L13, BCO1, BEX3, BFSP1, BFSP2, BIVM, BLOC1S5, BNIP2, BOLA2, BOLA2B, BOP1, BRF2, BRI3, BRPF1, BRSK2, BSG, BTBD6, BTN2A2, BZW1, C1GALT1C1, C2CD3, CA12, CAAP1,
CABLES2, CABP1, CABP2, CABP4, CABP5, CACNA1F, CACNA2D4, CACNG6, CAD, CALN1, CALR, CAMSAP1, CAMSAP2, CAMTA2, CAPRIN1, CAPZA2, CAPZB, CARD8, CASP9, CAT, CBFA2T2, CBFB, CBS, CCDC14, CCNF,
CCNG1, CD44, CDC42EP4, CDC73, CDCA7L, CDH23, CDIP1, CDK5RAP2, CDKN1A, CDR2, CDS1, CDS2, CDYL, CENPL, CEP170B, CERKL, CERS5, CES3, CHD1L, CHD7, CHM, CHN1, CHRM5, CHRNA5, CHRNA7,
CHRNB1, CHTOP, CHURC1-FNTB, CIAO2B, CIRSR, CISD2, CKB, CLASP1, CLCA2, CLCN2, CLCN3, CLCN4, CLCN7, CLDN9, CLDND1, CLNS1A, CLRN1, CLTB, CLUL1, CNGA1, CNGB1, CNGB3, CNPY2, CNRIP1, CNTNAP2,
COG2, COL12A1, COL4A2, COL4A4, COL4A6, COMMD7, COPS5, CORO2A, COX6B1, COX6C, CPA6, CPE, CPLX1, CPLX4, CPSF4, CPT1A, CPT1C, CRB1, CRB2, CRB3, CREB1, CREBRF, CRK, CRMP1, CRX,
CRYAA, CRYBB1, CRYBB2, CRYBB3, CRYGA, CRYGC, CRYGD, CRYGS, CRYM, CRYZL1, CTPS1, CTSH, CTSV, CUEDC2, CUL7, CWC22, CXCL2, CXXC5, CYP26B1, CYP4V2, DACH1, DAPL1, DARS1, DBN1, DBNDD1,
DBNL, DCAF11, DCUN1D4, DDX42, DDX46, DDX47, DDX50, DDX51, DFFA, DGKI, DGLUCY, DHFR, DHRS3, DHRS7, DHRS9, DLG2, DLGAP5, DLK2, DLX3, DMD, DNAJC16, DNPEP, DOCK9, DPH5, DPY19L4,
DPYSL2, DPYSL4, DRAM2, DRD2, DST, DSTYK, DTD2, DTNB, DUT, DYNC2H1, E2F2, ECH1, ECM2, ECSIT, EDC3, EED, EEF1B2, EEF1G, EFCAB11, EFHD1, EFNB1, EFR3A, EGFLAM, EIF1, ELF3,
ELOVL4, ELOVL5, EMC8, EML5, ENO1, ENO2, ENTREP2, EPAS1, EPB41L2, EPHA5, EPHA8, EPRS1, ERC1, ERCC5, ERO1A, ESRRG, ETHE1, EXOC7, EYA2, EYA3, EYA4, F2R, F2RL2, FABP7, FADS1,
FAIM, FAM161A, FAM168B, FAM184A, FAM20B, FAM86C1P, FANCE, FANCL, FASN, FASTKD1, FBXL4, FBXO44, FERRY3, FGF11, FGF12, FGF13, FGF14, FGFR2, FIP1L1, FKBP15, FKBP8, FLYWCH1, FMN1, FN1, FN3KRP,
FNTA, FNTB, FOSL2, FOXE3, FOXRED2, FRMPD1, FRMPD2, FSAF1, FSCN1, FTO, FUNDC2, FUZ, FXN, FZD1, FZD5, G6PC2, G6PC3, GABRB3, GABRR1, GABRR2, GALNT14, GALR3, GAPDH, GARS1, GAS2L1,
GAS7, GBP6, GDI1, GDPD5, GFRA1, GGA2, GJA3, GLO1, GLRX, GLUD1, GLUD2, GLUL, GMDS, GMPPB, GNA11, GNAT1, GNAT2, GNB3, GNG3, GNGT2, GNL3, GOLGB1, GOLM1, GOLPH3, GON4L,
GORASP1, GPLD1, GPN2, GPN3, GPR143, GPR152, GPR155, GPR75, GPX4, GRHL3, GRIK1, GRIPAP1, GRK1, GRK7, GSG1, GSK3A, GSK3B, GSTM4, GSTO1, GTF2F1, GTF2F2, GTF2H3, GUCA1A, GUCA1C, GUCY2D,
GUCY2F, GUK1, H2AJ, H2BC15, H3-3A, H3-3B, H4C1, H4C11, H4C12, H4C13, H4C14, H4C15, H4C16, H4C2, H4C3, H4C4, H4C5, H4C6, H4C8, H4C9, HACD3, HAGHL, HAUS6, HAUS8, HBEGF,
HDAC5, HDAC9, HEBP2, HECTD4, HERPUD1, HES2, HEXA, HEXIM2, HINFP, HINT3, HIRA, HKDC1, HLA-G, HLX, HMGB3, HNRNPA0, HNRNPA1, HNRNPC, HNRNPU, HNRNPUL1, HOXC13, HOXC8, HOXC9, HP, HPCA,
HPS5, HR, HRH1, HS6ST1, HSCB, HSD17B11, HSD17B14, HSPA2, HTR1D, HTT, HVCN1, ICE1, IGDCC3, IGF2BP3, IGFBP2, IGFLR1, IGSF21, IL32, IMMP1L, IMP3, IMPG1, INF2, INHBA, INTS13, INTS3,
IP6K1, IRF3, IRS1, ISL2, ISLR, ISOC1, IST1, ITPK1, IWS1, JAM3, KAT14, KAT2A, KCNAB2, KCNB1, KCNC3, KCNE1, KCNIP4, KCNJ12, KCNJ13, KCNJ2, KCNMA1, KCNMB4, KCNQ2, KCNQ4, KCNQ5,
KCNS1, KCNS3, KCTD10, KCTD16, KDM2A, KDM3B, KDM5A, KDM5C, KHDRBS3, KIF12, KIF13A, KIF17, KIF1A, KIF3A, KIFC3, KIRREL2, KLF10, KLHDC3, KLRG2, KPNB1, KREMEN1, KRT12, KRT3, LACRT, LAMB3,
LAP3, LAPTM4B, LEPROTL1, LGALS12, LGSN, LIG1, LIM2, LIN37, LMCD1, LMNB1, LMO1, LMO4, LONP1, LOXL4, LPCAT1, LRFN4, LRIT1, LRIT2, LRP12, LRP8, LRRC38, LRWD1, LSM1, LSM10, LSS,
LTA4H, LUM, LYPLA1, LYSMD3, MACROD1, MAK, MALSU1, MAN1C1, MANF, MAP3K5, MAP4, MATK, MBTD1, MCTS1, MCU, MEA1, MED15, MED24, MED25, MED30, MEF2D, MEGF10, METTL25B, METTL2B, MFGE8,
MFSD2A, MGARP, MIER1, MIF, MKRN2, MLX, MLYCD, MON1B, MOSPD3, MPND, MPP3, MPP4, MRPL18, MRPL22, MRPL51, MRPL57, MRPS23, MRPS34, MRPS5, MRPS7, MSMO1, MSRB2, MTA2, MTARC1, MTHFD1,
MTHFD1L, MTMR6, MTNR1B, MTREX, MTRF1L, MTX3, MVP, MXRA8, MYBBP1A, MYBL2, MYCBP, MYH10, MYH13, MYL6, MYO1C, MYO1F, MYO7A, MYOC, MYOG, MYRIP, MZT2B, NAA25, NAA40, NACC1, NASP,
NBAS, NBL1, NDP, NDUFA1, NDUFA5, NDUFAF2, NDUFB11, NDUFV1, NECAP2, NEFH, NEFM, NELFE, NET1, NETO1, NEUROD1, NEUROG1, NFATC2IP, NFE2L1, NFX1, NGF, NHLH1, NISCH, NME2, NME3, NMNAT1,
NNAT, NNMT, NOAZFP, NOC4L, NOP2, NOS1, NOS2, NOTCH2NLA, NPDC1, NPR1, NPR3, NPVF, NR1I3, NRARP, NRL, NSDHL, NT5C, NUB1, NUBP1, NUCLEOLIN, NUDC, NUDT12, NUDT21, NUDT4, NUMBL,
NVL, NXNL1, NYNRIN, OCLM, ODAD3, ODF2, OGA, OGG1, OLFM1, OLFML2A, OLFML2B, OPN1LW, OPN1MW2, OPN1SW, OPRPN, OPTC, OPTN, ORMDL1, OTP, OTUB2, OTUD7B, OTX1, OTX2, OXNAD1, P3H3,
PACS2, PACSIN2, PAFAH2, PAGR1, PAICS, PAIP2, PAK4, PALS1, PALS2, PAN2, PAPSS1, PARD6A, PASK, PATL1, PAX6, PCBP2, PCDH15, PCGF6, PCID2, PCP4, PCSK7, PDAP1, PDC, PDCL3, PDE5A,
PDE6A, PDE6B, PDE6C, PDE6G, PDE6H, PDE9A, PDGFD, PDXK, PDXP, PEX5, PEX7, PHC2, PHF20, PHF21B, PHLPP2, PHYHIPL, PIBF1, PIGM, PIGO, PITPNC1, PKD2L1, PKM, PLCB4, PLCH1, PLEKHB1,
PLEKHG4, PLGRKT, PLPPR3, PNN, PNO1, PNPLA2, POGZ, POLR1D, POLR3E, POLR3GL, PORCN, POU4F1, POU4F2, POU6F2, PPCDC, PPDPF, PPEF1, PPEF2, PPIP5K1, PPP1R15B, PPP1R3C, PPP2R5C, PPP2R5D, PPP2R5E, PPP4R3A,
PRDM2, PRELID1, PRELID3B, PREX1, PRKACA, PRKACB, PRKN, PRMT2IP, PRMT6, PRR11, PRR4, PRRC2B, PRRT2, PRTFDC1, PSAP, PSIP1, PSMD3, PSME3IP1, PSMG1, PTBP2, PTCD3, PTGFR, PTH2R, PTP4A3, PTPN1,
PTPN11, PTPN13, PTPN2, PUS7, PXMP2, RAB17, RAB27A, RAB43, RAB5B, RABL2A, RABL2B, RAD54L2, RAI14, RALA, RALB, RANBP3, RASL12, RASSF2, RAX, RAX2, RBBP4, RBM17, RBMXL1, RBPJ, RCC1,
RCL1, RCVRN, RD3, RDH10, RDH11, RDH8, RDX, REEP5, REEP6, RELT, REPIN1, RERG, RGMA, RGPD4, RGR, RGS16, RGS20, RGS5, RGS9, RHBDD1, RHBDF2, RHO, RHOA, RHOBTB2, RHOC,
RIN3, RIPPLY3, RIT1, RNF10, RNF123, RNF146, RNF166, RNF213, RNPC3, ROM1, RORA, RORB, RP1, RP1L1, RP2, RPAIN, RPAP1, RPE65, RPGR, RPGRIP1, RPL22, RPL27, RPL34, RPL36A, RPL39,
RPL7, RPL7A, RPL7L1, RPL9, RPLP1, RPRD1A, RPRML, RPS11, RPS15A, RPS19, RPS24, RPS29, RPS3A, RPS6KB1, RPUSD3, RRAD, RRH, RRM2B, RS1, RSBN1L, RSU1, RTBDN, RTN3, RXRG, S100A13,
SAG, SAMD11, SARS2, SART3, SBSPON, SCAF1, SCAND3, SCAPER, SCARB2, SCNM1, SCPEP1, SCYL1, SDK2, SEC16B, SEC24A, SEC24B, SEH1L, SEMA4D, SERAC1, SERPINF1, SERPINI1, SETD3, SETX, SF1, SF3A3,
SF3B2, SF3B5, SFRP2, SFRP5, SFXN3, SGCD, SH2B1, SH3BGRL2, SH3BP4, SH3RF1, SHROOM2, SIAH1, SIRT5, SIRT6, SIX3, SIX5, SIX6, SKA2, SLC12A2, SLC12A4, SLC19A2, SLC1A7, SLC24A1, SLC24A2, SLC24A5,
SLC25A23, SLC25A24, SLC25A28, SLC25A33, SLC25A4, SLC25A5, SLC25A6, SLC29A3, SLC29A4, SLC30A6, SLC35A5, SLC38A1, SLC38A2, SLC38A5, SLC39A6, SLC44A1, SLC44A2, SLC46A1, SLC47A1, SLC4A4, SLC4A7, SLC6A6, SLC6A8, SLU7, SMAD9,
SMARCC1, SMCHD1, SMCR8, SMIM10, SMIM11, SNAP25, SNRPD1, SNX27, SNX6, SOX2, SOX9, SPAG9, SPATS2L, SPG21, SPHK2, SPOUT1, SPRR3, SPSB3, SPTBN5, SRD5A1, SRD5A3, SRP54, SRPRB, SRRM2, SSBP3,
SSBP4, SSH1, SSPN, SSTR2, SSX2IP, ST6GALNAC5, STAG2, STAMBP, STAU2, STIM2, STK3, STOM, STRAP, STX1B, STX4, STXBP4, SUMF2, SUPT16H, SYK, SYNCRIP, SYNPR, TAB2, TAB3, TADA2A, TAF5L,
TAF7L, TAFA2, TASOR2, TATDN1, TBC1D7, TBCC, TBCE, TBPL1, TBX20, TCEAL3, TCF7L1, TCN2, TCOF1, TEAD2, TECPR1, TEF, TEN1, TENT5A, TESK1, TFRC, TGFB1, TGFBR3L, THAP4, THBS3, THUMPD3,
THY1, TIMM50, TM7SF2, TMEM114, TMEM164, TMEM169, TMEM185A, TMEM187, TMEM201, TMEM215, TMEM245, TMEM38A, TMEM50B, TMEM51, TMEM53, TMEM60, TMOD2, TMPO, TMPRSS3, TMSB15A, TMUB2, TMX2, TNFRSF11B, TNFRSF21, TOLLIP,
TOMM20, TOMM40, TOMM40L, TOMM7, TOR3A, TP53INP2, TPM4, TPPP3, TRAP1, TRAPPC2L, TREX1, TRIM11, TRIM14, TRIM62, TRIM63, TRMT10B, TRMT9B, TRNP1, TSC22D3, TSEN2, TSEN34, TSG101, TTC5, TTC9C, TTK,
TTLL1, TTR, TUBA1A, TUBB2A, TUBD1, TUBGCP3, TULP1, TULP3, TUT1, TXN, TXN2, TXNDC5, TXNIP, UBA7, UBE2D2, UBL5, UBN2, UBXN4, UHMK1, UNC119, UPF3A, UPK1B, UPK3BL1, USF3, USP1,
USP10, USP11, USP28, USP3, USP33, USP47, USP48, USP49, USP9X, USP9Y, UTP14A, VARS2, VCAM1, VCL, VDAC2, VDR, VEGFA, VEZT, VILL, VMA22, VPS26B, VPS36, VPS51, VSX1, WASHC2A,
WBP1, WBP11, WDCP, WDR1, WDR19, WDR48, WDR75, WDR83OS, XRCC1, YARS2, YIPF5, YWHAZ, ZBTB1, ZBTB24, ZC2HC1A, ZC3H11A, ZDHHC13, ZFAND1, ZFAND5, ZFP30, ZFP82, ZFR, ZFYVE1, ZMYND8, ZNF2,
ZNF200, ZNF232, ZNF234, ZNF253, ZNF266, ZNF331, ZNF358, ZNF385A, ZNF414, ZNF473, ZNF480, ZNF554, ZNF568, ZNF571, ZNF573, ZNF589, ZNF610, ZNF618, ZNF644, ZNF653, ZNF664, ZNF70, ZNF793, ZNF808, ZNF845,
ZNHIT1, ZPLD1, ZSCAN20, ZSWIM9

Identifier: BTO:0000439
Parent terms: is a sense organ; part of head
Child terms with annotated genes: tear gland (4); ciliary body (2); cornea (13); iris (7); lens (43); retina (357); extraocular muscle (1); reticulum trabeculare (3)
